# facial nerve morphogenesis (GO:0021610)

Organism: Mus musculus
Source: miEAA, GO Annotations indirect mature

microRNAs (32):
- mmu-miR-329-3p
- mmu-miR-3967
- mmu-miR-294-3p
- mmu-miR-5125
- mmu-miR-3085-3p
- mmu-miR-743a-3p
- mmu-miR-291a-3p
- mmu-miR-1971
- mmu-miR-194-5p
- mmu-miR-743b-3p
- mmu-miR-302d-3p
- mmu-miR-362-3p
- mmu-miR-1896
- mmu-miR-105
- mmu-miR-302a-3p
- mmu-miR-1981-5p
- mmu-miR-295-3p
- mmu-miR-5121
- mmu-miR-1969
- mmu-miR-301b-3p
- mmu-miR-3110-5p
- mmu-miR-139-3p
- mmu-miR-129-2-3p
- mmu-miR-3064-5p
- mmu-miR-302b-3p
- mmu-miR-3083-5p
- mmu-miR-466i-3p
- mmu-miR-129-1-3p
- mmu-miR-30e-5p
- mmu-miR-150-5p
- mmu-miR-5127
- mmu-miR-3473b
